ETV1 (ETS variant transcription factor 1)
Homo sapiens, ChEA3 tissue library, lymphatic

Content: genes co-expressed with the factor in samples of this tissue

Co-expressed genes (300):
AL031601.5, RPS2P46, BNIP3P31, RP11-467M13.3, RP11-609L23.2, NMS, CTD-2298J14.1, FHP1, RP11-452G18.2, GTF3AP6, RPS3AP4, CTBP2P3, EIF4A1P13, RPL5P17, RP11-403P14.1, AP000620.1, RP11-465N4.2, SMC1B, FAM120A2P, RP11-10F11.3, SYCE2, COX4I2, FCRL4, RP11-270C12.3, RP3-403A15.1,
RPL7P37, PPIAP22, NLRP7, RP11-545M17.3, EIF4BP4, PPIAL4F, IPO7P2, NME1-NME2, COX8C, RP11-570P14.1, RPL37P23, IGHV3-7, HNRNPA1P32, RP11-536C10.1, RP3-477M7.5, RPL7P23, MTND3P21, HNRNPA1P28, RPS20P25, NPM1P32, CHI3L2, AC092106.2, HNRNPA1P20, NPM1P34, AC009963.5,
ERBB4, RP1-232L24.2, SCN2A, NIFKP1, NPM1P27, BOLA3P3, RP11-134F2.7, NEFLP1, MRPL30P1, RP11-553P9.1, ST13P18, HNRNPA1P13, RPL7P58, AC007325.3, AC023491.1, RPLP0P6, EEF1A1P36, CKS1BP6, IGLC6, NPM1P42, PPIAP11, NPM1P24, NDUFA5P1, HNRNPA1P66, CTD-2315A10.1,
RP4-613B23.5, HNRNPA1P26, OR4C12, FUNDC2P2, GABRA6, RP11-673E1.3, ABHD6, HNRNPA1P4, AF241726.2, RPL14P1, RP11-356M20.2, RPL31P12, RPL5P9, NPM1P50, NPM1P10, AC092578.1, HMGB3, OCA2, RP11-340M11.1, SUMO2P6, AP006294.2, RPL6P7, RP11-506B6.5, RP11-244F12.1, CTC-550M4.1,
RPS26P24, HNRNPA1P43, RHEBP1, RPL17P33, RPS10-NUDT3, RP11-463C8.4, HNRNPA1P42, KB-1247B1.1, RP11-420O16.2, CTD-2347I17.1, ABCD1P4, RP11-701B6.1, RNF6P1, DHFR, RPL39P5, RP11-475I24.1, HNRNPA1P6, RP11-701I24.1, PRTG, CCNQP2, RBM8B, OR4K6P, RPS11P1, HNRNPA1P67, IKBKGP1,
MTCO1P46, OR5F2P, CDK7P1, RPL15P4, RP11-795A2.2, OR10J8P, HMGB3P30, TUBBP1, RP11-355B11.1, RPL23AP52, DNAAF11P1, EIF1P3, RPL7P9, AC079776.4, SUMO2P7, RPL18AP3, CTA-268H5.9, CLLU1-AS1, PSMA8, NPM1P38, SNRPEP6, SUMO2P4, DIRAS1, RPL7P1, AC006538.4,
HNRNPDP1, RP1-241P17.4, OR4C1P, OR4K11P, YBX1P2, HNRNPA1P9, RP11-279O22.1, OR6W1P, RP11-298E10.1, DAP3P2, CTD-3233P19.8, TMIE, DAQB-143M3.10, PGGT1BP2, HNRNPA3P1, RP4-612B15.2, YWHABP2, RPL7P48, RPL13AP2, TBC1D3E, OR10J5, CTD-2062F14.2, RP11-485C11.1, CUBNP1, RP11-64B16.2,
RP11-1E11.2, MICC, SLC4A1APP1, SUMO2P3, RPS11, FAM3C2P, NEIL2, IL22RA2, ANKRD30A, HNRNPA1, RP11-173E2.1, RP11-321N4.5, HNRNPA1P8, RP11-305B6.1, RP11-710M11.1, AC007390.4, ST13P21, RPL22P18, AC090498.1, CHAF1A, RP11-313E19.1, CTD-2410N18.5, CYP39A1, HNRNPA1L3, RP11-478B9.2,
RPL7P6, RP11-640N20.6, SAAL1, CETN3, MRPS17P9, OR5J1P, ILF2, AC006326.3, SRP9P1, RUMY3, RPL17P44, HMGB1P38, CCT6A, OR51A3P, AGGF1P5, OR7E157P, RPS5P3, SNX5P1, RP11-181C21.4, ARL4AP2, PHEX, PHF5A, NPM1P41, RP11-73M18.2, DNAJC14,
USP50, SUB1P1, RP11-36C20.1, CACYBPP2, HMGN1P37, CHCHD3, RP11-344P13.3, HNRNPA3P7, ELL2P1, PA2G4P3, GTF3C6, BNIP3P9, RP1-161C16.1, HNRNPA1P69, RP11-382N13.3, BTF3P13, EEF1A1P7, AC007318.5, OR7A15P, RP11-471L13.3, TMCO1, FIGNL1, DPH5, POLR2D, EEF1GP3,
PABPC1P2, MRPS35P3, DIRC1, RPL6P29, AP000275.65, RPSAP44, EIF4HP1, C22orf46P, UPF3AP2, EIF2S2P4, AATF, ALKBH2, RPL15P18, EXTL2, EFCAB14P1, BRCA1, RPL21P129, CHEK1, GTF2E2, RP11-474G23.1, HS2ST1, RPS7P8, CCZ1, HNRNPA3P10, DUTP8,
NPM1, RP11-861E21.3, EEF1A1P31, RPL17P45, HNRNPCL4, CTD-2619J13.1, TDGP1, RP11-111F16.2, RP11-574F21.3, NPM1P51, EEF1B2P1, HNRNPA1P52, RPL7P26, RP11-467L19.11, RPL23AP56, SEPTIN7P4, SEPTIN7P3, LDHB, RPS15AP11, HNRNPA1P33, RAD51AP1, NARS1, ABCA6, MYBL2, BTN1A1
